Organism: Mus musculus
Source: miEAA, GO Annotations indirect mature

microRNAs (1):
- mmu-miR-297a-5p

microRNA set: regulation of extracellular matrix constituent secretion (GO:0003330)
